Organism: Mus musculus
Source: MSigDB 2026.2.Mm, Mammalian Phenotype Ontology

Members (5):
- Ccdc38 (coiled-coil domain containing 38)
- Septin4 (septin 4)
- Slc26a8 (solute carrier family 26, member 8)
- Dnaaf6rt (dynein axonemal assembly factor 6, retrotransposed)
- Spag17 (sperm associated antigen 17)

Gene set: MP_THIN_SPERM_FLAGELLUM
reduced distance across the short axis of the whiplike posterior filiform portion of the spermatozoon that provides sperm motility
Exact source: MP:0009242
